glycerophospholipase activity
Drosophila melanogaster, Gene Ontology annotations

Catalysis of the hydrolysis of a glycerophospholipid.

Identifier: GO:0004620
Synonyms: glycerophospholipid hydrolase activity
Parent terms: is a phospholipase activity
Child terms with annotated genes: A2-type glycerophospholipase activity (10); C-type glycerophospholipase activity (5); D-type glycerophospholipase activity (2); B-type glycerophospholipase activity (1); A1-type glycerophospholipase activity (7)
Aspect: molecular function
Evidence codes: EXP inferred from experiment; IBA biological aspect of ancestor; IDA direct assay; IEA electronic annotation; IGI genetic interaction; IMP mutant phenotype; ISS sequence or structural similarity

Genes annotated directly (9):
- CG32112 (uncharacterized protein): enables, IGI with Taz PMID:40378955
- lama (lamina ancestor): enables, IEA; ISS PMID:15193148
- puml (pummelig): enables, IMP PMID:31164391; IBA
- sws (swiss cheese): enables, EXP PMID:15772346; IEA
- Lip3 (Lipase 3): enables, IMP PMID:35821816
- CG1309 (uncharacterized protein): enables, IBA
- CG7365 (uncharacterized protein): enables, IEA; IBA
- PAPLA1 (Phosphatidic Acid Phospholipase A1): enables, IMP PMID:25002678; IBA
- CG11029 (uncharacterized protein): enables, IEA; IBA

Shown not to apply (1):
- Notum (notum): enables, IDA PMID:25731175

Further genes annotated to more specific terms (18):
GXIVsPLA2, CG5412, Plc21C, GIIIspla2, CG30503, CG3376, sPLA2, CG3009, Apt1, CG42237, iPLA2-VIA, norpA, CG17192, CG14507, sl, Pld, zuc, CG15111
